Factor: CEBPB (CCAAT enhancer binding protein beta) (part 11 of 13)
Species: Homo sapiens
Database: GTRD 20.06
Method: at least one ChIP-seq meta-cluster of the factor in the promoter, -1000 to +100 bp from the transcription start site

Bound genes, continued:
POC5, PODN, PODNL1, POFUT1, POFUT2, POFUT3, POFUT4, POGK, POGLUT1, POGLUT2, POGLUT3, POGZ, POLA1, POLA2, POLB, POLD1, POLD2, POLD3, POLD4, POLDIP2, POLDIP3, POLE, POLE2, POLE3, POLE4,
POLE4P1, POLG, POLG-DT, POLG2, POLH, POLI, POLK, POLL, POLM, POLN, POLQ, POLR1A, POLR1B, POLR1C, POLR1E, POLR1F, POLR1G, POLR1H, POLR1HASP, POLR2B, POLR2C, POLR2D, POLR2DP2, POLR2E, POLR2F,
POLR2F-AS1, POLR2G, POLR2H, POLR2I, POLR2J, POLR2J2, POLR2J2-UPK3BL1, POLR2J3-UPK3BL2, POLR2J4, POLR2K, POLR2L, POLR2LP1, POLR2M, POLR3A, POLR3B, POLR3C, POLR3D, POLR3E, POLR3F, POLR3G, POLR3GL, POLR3H, POLR3K, POLRMT, POLRMTP1,
POLRMTP2, POM121, POM121C, POMGNT1, POMGNT2, POMK, POMP, POMT1, POMT2, POMZP3, PON1, PON2, PON3, POP1, POP4, POP5, POP7, POPDC1, POPDC1-AS1, POPDC2, POPDC3, POR, PORCN, POSTN, POT1,
POTEC, POU1F1, POU2AF1, POU2AF2, POU2AF3, POU2F1, POU2F2, POU2F3, POU3F2, POU4F1, POU5F1B, POU6F1, PP2D1, PPA1, PPA2, PPAN, PPAN-P2RY11, PPARA, PPARD, PPARG, PPARGC1A, PPARGC1B, PPAT, PPBP, PPBPP2,
PPCDC, PPCS, PPDPF, PPEF1, PPEF1-AS1, PPEF2, PPFIA1, PPFIA2, PPFIA2-AS2, PPFIA3, PPFIA4, PPFIBP1, PPFIBP2, PPHLN1, PPIA, PPIAP27, PPIAP30, PPIAP46, PPIAP48, PPIAP51, PPIAP65, PPIAP68, PPIAP69, PPIAP75, PPIAP76,
PPIAP84, PPIAP93, PPIB, PPIC, PPID, PPIE, PPIEL, PPIF, PPIG, PPIH, PPIL1, PPIL2, PPIL3, PPIL4, PPIL6, PPIP5K2, PPL, PPM1A, PPM1AP1, PPM1B, PPM1D, PPM1F, PPM1G, PPM1H, PPM1J,
PPM1K, PPM1K-DT, PPM1L, PPM1M, PPME1, PPOX, PPP1CA, PPP1CB, PPP1CC, PPP1R10, PPP1R11, PPP1R12A, PPP1R12A-AS1, PPP1R12B, PPP1R12BP1, PPP1R12C, PPP1R13B, PPP1R13B-DT, PPP1R13L, PPP1R14A, PPP1R14B, PPP1R14B-AS1, PPP1R14C, PPP1R15A, PPP1R15B,
PPP1R16A, PPP1R16B, PPP1R18, PPP1R1C, PPP1R21, PPP1R26, PPP1R27, PPP1R2C, PPP1R35, PPP1R35-AS1, PPP1R36, PPP1R37, PPP1R3A, PPP1R3B, PPP1R3C, PPP1R3D, PPP1R3E, PPP1R3F, PPP1R42, PPP1R7, PPP1R8, PPP1R9A, PPP1R9B, PPP2CA, PPP2CB,
PPP2R1A, PPP2R1B, PPP2R2A, PPP2R2B, PPP2R2B-IT1, PPP2R2C, PPP2R2D, PPP2R3A, PPP2R3B, PPP2R3C, PPP2R5A, PPP2R5B, PPP2R5C, PPP2R5CP, PPP2R5D, PPP2R5E, PPP3CA, PPP3CA-DT, PPP3CB, PPP3CB-AS1, PPP3CC, PPP3R1, PPP3R2, PPP4C, PPP4R1,
PPP4R2, PPP4R3A, PPP4R3B, PPP4R3B-DT, PPP4R4, PPP5C, PPP5D1P, PPP6C, PPP6R1, PPP6R2, PPP6R3, PPRC1, PPT1, PPT2, PPT2-EGFL8, PPWD1, PQBP1, PRAC1, PRAC2, PRADC1, PRAF2, PRAG1, PRAM1, PRAME, PRAME-AS,
PRAMEF19, PRAMEF20, PRANCR, PRAP1, PRB3, PRC1, PRCC, PRCD, PRCP, PRDM1, PRDM10, PRDM10-DT, PRDM11, PRDM15, PRDM16-DT, PRDM2, PRDM4, PRDM4-AS1, PRDM5, PRDM6, PRDM8, PRDM9, PRDX1, PRDX2, PRDX3,
PRDX3P3, PRDX4, PRDX5, PRDX6, PRDX6-AS1, PREB, PRECSIT, PRELID1, PRELID2, PRELID3A, PRELID3B, PRELID3BP11, PRELID3BP5, PREP, PREPL, PREX1, PRG2, PRG4, PRH1, PRH1-PRR4, PRH2, PRICKLE1, PRICKLE2, PRICKLE2-AS1, PRICKLE2-AS3,
PRICKLE3, PRICKLE4, PRIM1, PRIM2, PRIMA1, PRIMPOL, PRKAA1, PRKAB1, PRKAB1-AS1, PRKAB2, PRKACA, PRKACB, PRKACG, PRKAG1, PRKAG2, PRKAG2-AS2, PRKAG3, PRKAR1A, PRKAR1B, PRKAR1B-AS1, PRKAR2A, PRKAR2A-AS1, PRKAR2B, PRKCA, PRKCB,
PRKCD, PRKCE, PRKCH, PRKCH-AS2, PRKCI, PRKCQ, PRKCQ-AS1, PRKCSH, PRKD1, PRKD2, PRKD3, PRKD3-DT, PRKDC, PRKG1, PRKG1-AS1, PRKG2, PRKG2-AS1, PRKN, PRKRA, PRKRIP1, PRKX, PRKY, PRLR, PRM2, PRM3,
PRMT1, PRMT2, PRMT2IP, PRMT3, PRMT5, PRMT5-DT, PRMT7, PRMT8, PRMT9, PRNCR1, PRND, PRNP, PRO1804, PROC, PROCA1, PRODH2, PROK2, PROM1, PROM2, PROP1, PRORP, PRORSD1P, PROS1, PROSER1, PROSER2,
PROSER3, PROX1, PROX1-AS1, PROX2, PRP4K, PRPF18, PRPF19, PRPF19P1, PRPF3, PRPF31, PRPF38A, PRPF38AP2, PRPF38B, PRPF39, PRPF4, PRPF40A, PRPF40B, PRPF6, PRPF8, PRPH, PRPS1, PRPS1L1, PRPS2, PRPSAP1, PRPSAP2,
PRR11, PRR12, PRR13, PRR14, PRR14L, PRR15, PRR16, PRR19, PRR20G, PRR23C, PRR27, PRR29, PRR29-AS1, PRR3, PRR30, PRR4, PRR5, PRR5-ARHGAP8, PRR5L, PRR7, PRRC2A, PRRC2B, PRRC2C, PRRG1, PRRG2,
PRRG4, PRRT1, PRRT1B, PRRT2, PRRT4, PRRX1, PRRX2-AS1, PRSS1, PRSS12, PRSS16, PRSS2, PRSS22, PRSS23, PRSS27, PRSS3, PRSS30P, PRSS35, PRSS36, PRSS38, PRSS3P1, PRSS57, PRTFDC1, PRTG, PRTN3, PRUNE1,
PRUNE2, PRXL2A, PRXL2AP1, PRXL2B, PRXL2C, PSAP, PSAPL1, PSAT1, PSAT1P3, PSCA, PSD, PSD3, PSD3-AS1, PSD4, PSEN1, PSEN2, PSENEN, PSG1, PSG4, PSG5, PSG6, PSG8-AS1, PSIP1, PSKH1, PSKH2,
PSMA1, PSMA2, PSMA2P3, PSMA3, PSMA3-AS1, PSMA4, PSMA5, PSMA5P1, PSMA6, PSMA6P3, PSMA7, PSMA8, PSMB1, PSMB10, PSMB2, PSMB3, PSMB4, PSMB5, PSMB6, PSMB7, PSMB8, PSMB8-AS1, PSMB9, PSMC1, PSMC1P7,
PSMC2, PSMC3, PSMC3IP, PSMC3P1, PSMC4, PSMC5, PSMC6, PSMD1, PSMD10, PSMD11, PSMD12, PSMD13, PSMD14, PSMD14-DT, PSMD2, PSMD3, PSMD4, PSMD5, PSMD6, PSMD6-AS2, PSMD7, PSMD7-DT, PSMD8, PSMD8P1, PSMD9,
PSME2, PSME2P3, PSME2P4, PSME2P5, PSME3, PSME3IP1, PSME4, PSMF1, PSMG1, PSMG2, PSMG3, PSMG3-AS1, PSMG3P2, PSMG4, PSORS1C1, PSORS1C2, PSPC1, PSPC1P2, PSPH, PSRC1, PSTK, PSTPIP1, PSTPIP2, PTAFR, PTAR1,
PTBP1, PTBP2, PTBP3, PTCD1, PTCD2, PTCD2P2, PTCD3, PTCH1, PTCH2, PTCSC3, PTDSS1, PTDSS2, PTEN, PTENP1, PTENP1-AS, PTGDR, PTGDR2, PTGDS, PTGER1, PTGER2, PTGER4, PTGES, PTGES2, PTGES2-DT, PTGES3,
PTGES3L, PTGES3L-AARSD1, PTGFR, PTGFRN, PTGIR, PTGR1, PTGR2, PTGR3, PTGS1, PTGS2, PTH2R, PTHLH, PTK2, PTK2B, PTK6, PTK7, PTMA, PTMS, PTN, PTOV1, PTOV1-AS1, PTP4A1, PTP4A1P3, PTP4A2, PTPA,
PTPDC1, PTPMT1, PTPN1, PTPN11, PTPN12, PTPN13, PTPN14, PTPN18, PTPN2, PTPN20, PTPN21, PTPN22, PTPN23, PTPN23-DT, PTPN4, PTPN6, PTPN7, PTPN9, PTPRA, PTPRB, PTPRC, PTPRD, PTPRE, PTPRF, PTPRG,
PTPRG-AS1, PTPRH, PTPRJ, PTPRK, PTPRM, PTPRN, PTPRN2, PTPRO, PTPRQ, PTPRS, PTPRT, PTPRU, PTPRVP, PTPRZ1, PTRH1, PTRH2, PTRHD1, PTS, PTTG1, PTTG1IP, PTTG2, PTX3, PTX4, PUDP, PUF60,
PUM1, PUM2, PUM3, PURA, PURB, PURG, PURPL, PUS1, PUS10, PUS3, PUS7, PUS7L, PUSL1, PVR, PVT1, PWAR5, PWP1, PWWP2A, PWWP3A, PXDC1, PXDN, PXDNL, PXK, PXMP2, PXMP4,
PXN, PXN-AS1, PXT1, PXYLP1, PYCARD, PYCR1, PYCR2, PYCR3, PYDC1, PYDC2, PYGB, PYGL, PYGO1, PYGO2, PYHIN1, PYM1, PYROXD1, PYROXD2, PYURF, PZP, QARS1, QDPR, QKI, QNG1, QPCT,
QPCTL, QPRT, QRFP, QRFPR, QRICH1, QRSL1, QRSL1P1, QRSL1P2, QSER1, QSOX1, QSOX2, QTGAL, QTMAN, QTMAN-AS1, QTRT1, QTRT2, R3HCC1, R3HCC1L, R3HDM1, R3HDM2, R3HDM2-DT, R3HDM4, R3HDML, R3HDML-AS1, RAB10,
RAB11A, RAB11AP1, RAB11B, RAB11B-AS1, RAB11FIP1, RAB11FIP2, RAB11FIP3, RAB11FIP4, RAB11FIP5, RAB12, RAB13, RAB14, RAB17, RAB17-DT, RAB18, RAB19, RAB1A, RAB1B, RAB20, RAB21, RAB22A, RAB23, RAB24, RAB25, RAB26,
RAB27A, RAB27B, RAB28, RAB28P3, RAB29, RAB2A, RAB2B, RAB30, RAB30-DT, RAB31, RAB32, RAB33B, RAB33B-AS1, RAB34, RAB35, RAB35-AS1, RAB36, RAB37, RAB39A, RAB39B, RAB3A, RAB3C, RAB3D, RAB3GAP1, RAB3GAP2,
RAB3IL1, RAB3IP, RAB3IP-DT, RAB40AL, RAB40B, RAB40C, RAB42, RAB44, RAB4B, RAB5A, RAB5B, RAB5C, RAB5IF, RAB6A, RAB6D, RAB7A, RAB7B, RAB8A, RAB9A, RABAC1, RABEP1, RABEP2, RABEPK, RABGAP1, RABGAP1L,
RABGAP1L-AS1, RABGAP1L-DT, RABGEF1, RABGEF1P1, RABGGTA, RABGGTB, RABIF, RABL2A, RABL2B, RABL3, RABL6, RAC1, RAC1P8, RAC2, RAC3, RACGAP1, RACK1, RACK1P1, RACK1P3, RAD1, RAD17, RAD17P1, RAD18, RAD21, RAD21L1,
RAD23A, RAD23B, RAD23BP1, RAD23BP3, RAD50, RAD51, RAD51-AS1, RAD51AP1, RAD51AP2, RAD51B, RAD51C, RAD51D, RAD52, RAD54B, RAD54L, RAD54L2, RAD9A, RAD9B, RADIL, RADX, RAE1, RAET1E, RAET1E-AS1, RAET1G, RAET1K,
RAET1L, RAF1, RAG1, RAG2, RAI1, RAI14, RALA, RALB, RALBP1, RALGAPA1, RALGAPA2, RALGAPB, RALGDS, RALGPS1, RALGPS2, RALY, RALYL, RAMAC, RAMP1, RAMP2, RAN, RANBP1, RANBP10, RANBP17, RANBP2,
RANBP3, RANBP3-DT, RANBP6, RANBP9, RANGAP1, RANGRF, RAP1A, RAP1B, RAP1GAP, RAP1GAP2, RAP1GDS1, RAP2A, RAP2B, RAP2C, RAP2C-AS1, RAP2CP1, RAPGEF1, RAPGEF2, RAPGEF3, RAPGEF4, RAPGEF4-AS1, RAPGEF5, RAPGEF6, RAPGEFL1, RAPH1,
RAPSN, RARA, RARA-AS1, RARB, RARG, RARRES1, RARRES2P5, RARRES2P6, RARS1, RARS2, RASA1, RASA2, RASA3, RASA4, RASA4B, RASAL1, RASAL2, RASAL2-AS1, RASAL3, RASEF, RASGEF1B, RASGEF1C, RASGRF1, RASGRF2, RASGRP1,
RASGRP2, RASGRP3, RASGRP4, RASIP1, RASL10A, RASL11A, RASL11B, RASSF1, RASSF1-AS1, RASSF10, RASSF2, RASSF3, RASSF3-AS1, RASSF4, RASSF5, RASSF6, RASSF7, RASSF8, RASSF8-AS1, RAVER1, RAVER2, RB1, RB1-DT, RB1CC1, RBAK,
RBAK-RBAKDN, RBBP4, RBBP4P4, RBBP5, RBBP6, RBBP7, RBBP8, RBBP8-AS1, RBBP8NL, RBBP8P2, RBBP9, RBCK1, RBFA, RBFADN, RBFOX1, RBFOX2, RBFOX3, RBIS, RBKS, RBL1, RBL2, RBM10, RBM11P1, RBM12, RBM12B,
RBM12B-DT, RBM14, RBM14-RBM4, RBM15, RBM15-AS1, RBM15B, RBM17, RBM18, RBM19, RBM20, RBM22, RBM22P1, RBM22P7, RBM23, RBM24, RBM25, RBM26, RBM26-AS1, RBM27, RBM27-POU4F3, RBM28, RBM3, RBM33, RBM33-DT, RBM34,
RBM39, RBM4, RBM41, RBM42, RBM43, RBM44, RBM45, RBM46-AS1, RBM47, RBM48, RBM4B, RBM5, RBM6, RBM7, RBM8A, RBMS1, RBMS2, RBMS3, RBMS3-AS3, RBMX, RBMXL1, RBMXL3, RBMY1HP, RBMY2JP, RBMY2MP,
RBP1, RBP4, RBP5, RBPJ, RBPJL, RBPMS, RBPMS-AS1, RBSN, RBX1, RC3H1, RC3H1-DT, RC3H2, RCAN1, RCAN2, RCAN2-DT, RCAN3, RCBTB1, RCBTB2, RCC1, RCC1L, RCC2, RCC2-AS1, RCC2P5, RCC2P8, RCCD1,
RCE1, RCHY1, RCL1, RCN1, RCN2, RCN3, RCOR1, RCOR2, RCOR3, RD3, RD3L, RDH10, RDH10-AS1, RDH11, RDH12, RDH13, RDH14, RDH5, RDH8, RDM1, RDM1P5, RDUR, RDX, RDXP1, RECK,
RECQL, RECQL4, RECQL5, REDIC1, REEP2, REEP3, REEP4, REEP5, REEP6, REG3A, REG3G, REG4, REL, REL-DT, RELA, RELB, RELCH, RELL1, RELL2, RELN, RELT, REM2, REN, RENBP, REP15,
REPIN1, REPS1, REPS2, RER1, RERE, RERG, RERG-AS1, RERGL, RESF1, REST, RETREG1, RETREG1-AS1, RETREG2, RETREG3, RETSAT, REV1, REV3L, REX1BD, REXO1, REXO2, REXO4, REXO5, RF02164, RFC1, RFC2,
RFC3, RFC4, RFC5, RFESD, RFFL, RFK, RFKP6, RFNG, RFPL2, RFT1, RFTN1, RFTN1P1, RFWD3, RFX1, RFX2, RFX2-AS1, RFX3, RFX4, RFX5, RFX5-AS1, RFX6, RFX7, RFX8, RFXANK, RFXAP,
RGCC, RGL1, RGL2, RGL3, RGL4, RGMB, RGMB-AS1, RGN, RGP1, RGR, RGS1, RGS10, RGS12, RGS13, RGS14, RGS16, RGS17, RGS18, RGS19, RGS2, RGS20, RGS22, RGS3, RGS4, RGS5,
RGS5-AS1, RGS6, RGS7BP, RGS9, RGS9BP, RGSL1, RHAG, RHBDD1, RHBDD2, RHBDD3, RHBDF1, RHBDF1P1, RHBDF2, RHBDL2, RHBDL3, RHBG, RHCE, RHCG, RHEB, RHEBL1, RHEX, RHNO1, RHOA, RHOB, RHOBTB1,
RHOBTB2, RHOBTB2-AS1, RHOBTB3, RHOC, RHOD, RHOF, RHOG, RHOH, RHOJ, RHOQ, RHOT1, RHOT2, RHOU, RHOXF1-AS1, RHOXF1P1, RHOXF1P2, RHPN1, RHPN1-AS1, RHPN2, RIBC1, RIBC2, RIC1, RIC3, RIC3-DT, RIC8A,
RIC8B, RICTOR, RIDA, RIDAP1, RIDAP2, RIF1, RIGI, RILP, RILPL1, RILPL2, RIMBP2, RIMBP3C, RIMKLB, RIMOC1, RIMS1, RIMS2, RIN1, RIN2, RIN3, RING1, RINL, RINT1, RIOK1, RIOK2, RIOK3,
RIOX1, RIOX2, RIPK1, RIPK2, RIPK4, RIPOR1, RIPOR2, RIPOR3, RIPOR3-AS1, RIPPLY2, RIT1, RIT2, RITA1, RLBP1, RLF, RLIG1, RLIM, RLIMP1, RLN2, RMC1, RMDN1, RMDN2, RMDN3, RMI1, RMI2,
RMND1, RMND5A, RMND5B, RMP24, RMP64, RMRP, RMRPP5, RMST, RN7SK, RN7SKP1, RN7SKP10, RN7SKP103, RN7SKP104, RN7SKP105, RN7SKP11, RN7SKP110, RN7SKP111, RN7SKP112, RN7SKP114, RN7SKP116, RN7SKP117, RN7SKP119, RN7SKP12, RN7SKP122, RN7SKP127,
RN7SKP13, RN7SKP130, RN7SKP134, RN7SKP136, RN7SKP14, RN7SKP140, RN7SKP142, RN7SKP143, RN7SKP144, RN7SKP145, RN7SKP147, RN7SKP152, RN7SKP155, RN7SKP157, RN7SKP158, RN7SKP164, RN7SKP168, RN7SKP17, RN7SKP172, RN7SKP175, RN7SKP177, RN7SKP18, RN7SKP188, RN7SKP190, RN7SKP192,
RN7SKP196, RN7SKP199, RN7SKP202, RN7SKP204, RN7SKP206, RN7SKP207, RN7SKP212, RN7SKP218, RN7SKP220, RN7SKP222, RN7SKP223, RN7SKP227, RN7SKP23, RN7SKP231, RN7SKP232, RN7SKP233, RN7SKP235, RN7SKP238, RN7SKP24, RN7SKP241, RN7SKP244, RN7SKP256, RN7SKP258, RN7SKP263, RN7SKP270,
RN7SKP273, RN7SKP276, RN7SKP277, RN7SKP281, RN7SKP282, RN7SKP283, RN7SKP284, RN7SKP286, RN7SKP288, RN7SKP29, RN7SKP299, RN7SKP30, RN7SKP31, RN7SKP32, RN7SKP34, RN7SKP37, RN7SKP39, RN7SKP40, RN7SKP42, RN7SKP44, RN7SKP46, RN7SKP5, RN7SKP50, RN7SKP53, RN7SKP55,
RN7SKP57, RN7SKP6, RN7SKP60, RN7SKP62, RN7SKP64, RN7SKP73, RN7SKP8, RN7SKP82, RN7SKP9, RN7SKP92, RN7SKP94, RN7SL1, RN7SL101P, RN7SL107P, RN7SL108P, RN7SL110P, RN7SL111P, RN7SL113P, RN7SL117P, RN7SL11P, RN7SL126P, RN7SL127P, RN7SL130P, RN7SL131P, RN7SL132P,
RN7SL134P, RN7SL141P, RN7SL14P, RN7SL153P, RN7SL154P, RN7SL165P, RN7SL166P, RN7SL16P, RN7SL172P, RN7SL173P, RN7SL174P, RN7SL181P, RN7SL183P, RN7SL184P, RN7SL187P, RN7SL188P, RN7SL18P, RN7SL198P, RN7SL19P, RN7SL2, RN7SL205P, RN7SL208P, RN7SL211P, RN7SL215P, RN7SL216P,
RN7SL218P, RN7SL220P, RN7SL225P, RN7SL228P, RN7SL234P, RN7SL241P, RN7SL242P, RN7SL244P, RN7SL246P, RN7SL251P, RN7SL252P, RN7SL253P, RN7SL254P, RN7SL255P, RN7SL261P, RN7SL267P, RN7SL268P, RN7SL26P, RN7SL283P, RN7SL284P, RN7SL285P, RN7SL28P, RN7SL290P, RN7SL291P, RN7SL296P,
RN7SL297P, RN7SL299P, RN7SL3, RN7SL300P, RN7SL303P, RN7SL304P, RN7SL305P, RN7SL30P, RN7SL313P, RN7SL318P, RN7SL319P, RN7SL322P, RN7SL329P, RN7SL32P, RN7SL330P, RN7SL337P, RN7SL341P, RN7SL346P, RN7SL34P, RN7SL350P, RN7SL353P, RN7SL362P, RN7SL363P, RN7SL369P, RN7SL36P,
RN7SL371P, RN7SL375P, RN7SL380P, RN7SL384P, RN7SL385P, RN7SL387P, RN7SL38P, RN7SL390P, RN7SL391P, RN7SL392P, RN7SL393P, RN7SL394P, RN7SL395P, RN7SL39P, RN7SL402P, RN7SL411P, RN7SL414P, RN7SL418P, RN7SL419P, RN7SL41P, RN7SL420P, RN7SL424P, RN7SL426P, RN7SL430P, RN7SL431P,
RN7SL432P, RN7SL434P, RN7SL435P, RN7SL43P, RN7SL440P, RN7SL442P, RN7SL444P, RN7SL446P, RN7SL448P, RN7SL44P, RN7SL452P, RN7SL454P, RN7SL459P, RN7SL461P, RN7SL464P, RN7SL473P, RN7SL474P, RN7SL482P, RN7SL483P, RN7SL488P, RN7SL496P, RN7SL499P, RN7SL49P, RN7SL4P, RN7SL505P,
RN7SL510P, RN7SL516P, RN7SL518P, RN7SL520P, RN7SL521P, RN7SL523P, RN7SL525P, RN7SL526P, RN7SL52P, RN7SL530P, RN7SL531P, RN7SL542P, RN7SL546P, RN7SL555P, RN7SL556P, RN7SL558P, RN7SL559P, RN7SL563P, RN7SL565P, RN7SL571P, RN7SL575P, RN7SL577P, RN7SL57P, RN7SL581P, RN7SL589P,
RN7SL591P, RN7SL596P, RN7SL600P, RN7SL601P, RN7SL605P, RN7SL610P, RN7SL615P, RN7SL619P, RN7SL620P, RN7SL622P, RN7SL623P, RN7SL624P, RN7SL625P, RN7SL638P, RN7SL63P, RN7SL643P, RN7SL644P, RN7SL645P, RN7SL646P, RN7SL647P, RN7SL650P, RN7SL652P, RN7SL653P, RN7SL660P, RN7SL668P,
RN7SL672P, RN7SL677P, RN7SL678P, RN7SL681P, RN7SL683P, RN7SL684P, RN7SL688P, RN7SL689P, RN7SL692P, RN7SL698P, RN7SL69P, RN7SL700P, RN7SL704P, RN7SL705P, RN7SL706P, RN7SL708P, RN7SL711P, RN7SL716P, RN7SL719P, RN7SL734P, RN7SL735P, RN7SL736P, RN7SL738P, RN7SL741P, RN7SL743P,
RN7SL744P, RN7SL760P, RN7SL761P, RN7SL762P, RN7SL769P, RN7SL774P, RN7SL776P, RN7SL782P, RN7SL785P, RN7SL788P, RN7SL78P, RN7SL792P, RN7SL793P, RN7SL795P, RN7SL797P, RN7SL798P, RN7SL799P, RN7SL806P, RN7SL807P, RN7SL808P, RN7SL809P, RN7SL811P, RN7SL813P, RN7SL814P, RN7SL817P,
RN7SL81P, RN7SL822P, RN7SL825P, RN7SL832P, RN7SL834P, RN7SL836P, RN7SL840P, RN7SL847P, RN7SL849P, RN7SL851P, RN7SL854P, RN7SL861P, RN7SL862P, RN7SL863P, RN7SL868P, RN7SL870P, RN7SL87P, RN7SL89P, RN7SL91P, RNA5S12, RNA5SP104, RNA5SP107, RNA5SP108, RNA5SP109, RNA5SP111,
RNA5SP113, RNA5SP114, RNA5SP116, RNA5SP118, RNA5SP119, RNA5SP129, RNA5SP130, RNA5SP131, RNA5SP134, RNA5SP135, RNA5SP136, RNA5SP140, RNA5SP141, RNA5SP142, RNA5SP144, RNA5SP146, RNA5SP150, RNA5SP152, RNA5SP154, RNA5SP155, RNA5SP156, RNA5SP157, RNA5SP162, RNA5SP163, RNA5SP164,
RNA5SP165, RNA5SP166, RNA5SP167, RNA5SP168, RNA5SP169, RNA5SP173, RNA5SP176, RNA5SP177, RNA5SP18, RNA5SP180, RNA5SP184, RNA5SP186, RNA5SP189, RNA5SP19, RNA5SP191, RNA5SP194, RNA5SP196, RNA5SP199, RNA5SP202, RNA5SP206, RNA5SP208, RNA5SP209, RNA5SP21, RNA5SP210, RNA5SP215,
RNA5SP216, RNA5SP219, RNA5SP22, RNA5SP221, RNA5SP222, RNA5SP223, RNA5SP224, RNA5SP225, RNA5SP228, RNA5SP229, RNA5SP23, RNA5SP232, RNA5SP240, RNA5SP241, RNA5SP242, RNA5SP243, RNA5SP248, RNA5SP249, RNA5SP250, RNA5SP251, RNA5SP252, RNA5SP26, RNA5SP261, RNA5SP264, RNA5SP268,
RNA5SP269, RNA5SP27, RNA5SP271, RNA5SP273, RNA5SP277, RNA5SP278, RNA5SP280, RNA5SP282, RNA5SP283, RNA5SP285, RNA5SP289, RNA5SP290, RNA5SP295, RNA5SP296, RNA5SP298, RNA5SP299, RNA5SP30, RNA5SP303, RNA5SP304, RNA5SP305, RNA5SP307, RNA5SP309, RNA5SP31, RNA5SP318, RNA5SP319,
RNA5SP320, RNA5SP323, RNA5SP324, RNA5SP328, RNA5SP331, RNA5SP333, RNA5SP334, RNA5SP335, RNA5SP338, RNA5SP34, RNA5SP340, RNA5SP344, RNA5SP345, RNA5SP349, RNA5SP35, RNA5SP350, RNA5SP352, RNA5SP354, RNA5SP36, RNA5SP364, RNA5SP365, RNA5SP367, RNA5SP369, RNA5SP371, RNA5SP372,
RNA5SP374, RNA5SP375, RNA5SP384, RNA5SP385, RNA5SP388, RNA5SP39, RNA5SP390, RNA5SP391, RNA5SP395, RNA5SP396, RNA5SP399, RNA5SP40, RNA5SP401, RNA5SP402, RNA5SP403, RNA5SP409, RNA5SP41, RNA5SP410, RNA5SP411, RNA5SP42, RNA5SP425, RNA5SP426, RNA5SP427, RNA5SP428, RNA5SP429,
RNA5SP430, RNA5SP431, RNA5SP434, RNA5SP437, RNA5SP44, RNA5SP440, RNA5SP441, RNA5SP442, RNA5SP443, RNA5SP445, RNA5SP447, RNA5SP448, RNA5SP449, RNA5SP450, RNA5SP451, RNA5SP452, RNA5SP453, RNA5SP455, RNA5SP456, RNA5SP458, RNA5SP461, RNA5SP463, RNA5SP465, RNA5SP467, RNA5SP468,
RNA5SP469, RNA5SP47, RNA5SP470, RNA5SP475, RNA5SP476, RNA5SP478, RNA5SP481, RNA5SP486, RNA5SP49, RNA5SP490, RNA5SP492, RNA5SP493, RNA5SP494, RNA5SP496, RNA5SP499, RNA5SP50, RNA5SP501, RNA5SP503, RNA5SP505, RNA5SP506, RNA5SP508, RNA5SP51, RNA5SP528, RNA5SP531, RNA5SP54,
RNA5SP55, RNA5SP56, RNA5SP60, RNA5SP63, RNA5SP68, RNA5SP74, RNA5SP76, RNA5SP79, RNA5SP82, RNA5SP85, RNA5SP86, RNA5SP87, RNA5SP89, RNA5SP94, RNA5SP96, RNASE1, RNASE10, RNASE11, RNASE2, RNASE3, RNASE4, RNASE6, RNASEH1, RNASEH1-DT, RNASEH1P1,
RNASEH1P2, RNASEH2A, RNASEH2B, RNASEH2C, RNASEK, RNASEK-C17orf49, RNASEL, RNASET2, RND1, RND2, RND3, RNF103, RNF103-CHMP3, RNF11, RNF111, RNF113A, RNF114, RNF115, RNF121, RNF122, RNF123, RNF126, RNF126P1, RNF128, RNF13,
RNF130, RNF135, RNF138, RNF139, RNF139-DT, RNF14, RNF141, RNF144A, RNF144B, RNF145, RNF146, RNF148, RNF149, RNF14P3, RNF14P4, RNF150, RNF157, RNF157-AS1, RNF166, RNF167, RNF168, RNF169, RNF17, RNF170, RNF175,
RNF180, RNF181, RNF182, RNF183, RNF185, RNF186-AS1, RNF187, RNF19A, RNF19B, RNF2, RNF20, RNF207, RNF212, RNF212B, RNF213, RNF213-AS1, RNF214, RNF215, RNF216, RNF216-IT1, RNF216P1, RNF217, RNF217-AS1, RNF220, RNF222,
RNF223, RNF224, RNF227, RNF24, RNF26, RNF31, RNF32, RNF32-AS1, RNF32-DT, RNF34, RNF38, RNF39, RNF4, RNF40, RNF41, RNF43, RNF44, RNF5, RNF6, RNF7, RNF8, RNFT1, RNFT1-DT, RNFT2, RNGTT,
RNH1, RNLS, RNMT, RNPC3, RNPC3-DT, RNPEP, RNPEPL1, RNPS1, RNU1-1, RNU1-103P, RNU1-105P, RNU1-108P, RNU1-119P, RNU1-130P, RNU1-131P, RNU1-133P, RNU1-134P, RNU1-136P, RNU1-138P, RNU1-139P, RNU1-142P, RNU1-14P, RNU1-150P, RNU1-155P, RNU1-16P,
RNU1-17P, RNU1-19P, RNU1-2, RNU1-23P, RNU1-24P, RNU1-29P, RNU1-32P, RNU1-34P, RNU1-38P, RNU1-42P, RNU1-43P, RNU1-45P, RNU1-51P, RNU1-54P, RNU1-55P, RNU1-56P, RNU1-57P, RNU1-5P, RNU1-62P, RNU1-63P, RNU1-65P, RNU1-74P, RNU1-76P, RNU1-78P, RNU1-8P,
RNU1-91P, RNU1-96P, RNU105C, RNU11, RNU11-6P, RNU12, RNU2-10P, RNU2-12P, RNU2-13P, RNU2-15P, RNU2-17P, RNU2-2, RNU2-22P, RNU2-25P, RNU2-27P, RNU2-34P, RNU2-35P, RNU2-37P, RNU2-39P, RNU2-43P, RNU2-47P, RNU2-48P, RNU2-4P, RNU2-56P, RNU2-60P,
RNU2-63P, RNU2-66P, RNU2-6P, RNU2-70P, RNU2-8P, RNU2-9P, RNU4-1, RNU4-10P, RNU4-11P, RNU4-13P, RNU4-14P, RNU4-15P, RNU4-17P, RNU4-18P, RNU4-2, RNU4-20P, RNU4-23P, RNU4-25P, RNU4-28P, RNU4-29P, RNU4-32P, RNU4-37P, RNU4-38P, RNU4-40P, RNU4-41P,
RNU4-42P, RNU4-45P, RNU4-46P, RNU4-47P, RNU4-48P, RNU4-49P, RNU4-55P, RNU4-59P, RNU4-60P, RNU4-61P, RNU4-63P, RNU4-64P, RNU4-67P, RNU4-69P, RNU4-70P, RNU4-71P, RNU4-72P, RNU4-73P, RNU4-76P, RNU4-80P, RNU4-83P, RNU4-86P, RNU4-88P, RNU4-90P, RNU4-9P,
RNU4ATAC, RNU4ATAC11P, RNU4ATAC15P, RNU4ATAC16P, RNU4ATAC17P, RNU4ATAC2P, RNU4ATAC4P, RNU4ATAC5P, RNU4ATAC7P, RNU4ATAC8P, RNU5A-3P, RNU5A-5P, RNU5A-6P, RNU5A-8P, RNU5B-1, RNU5B-4P, RNU5D-1, RNU5D-2P, RNU5E-1, RNU5E-4P, RNU5E-6P, RNU5E-8P, RNU5E-9P, RNU5F-4P, RNU5F-6P,
RNU5F-7P, RNU6-1, RNU6-1001P, RNU6-1003P, RNU6-1005P, RNU6-1006P, RNU6-100P, RNU6-1011P, RNU6-1013P, RNU6-1015P, RNU6-1016P, RNU6-1017P, RNU6-1018P, RNU6-101P, RNU6-1020P, RNU6-1021P, RNU6-1024P, RNU6-1025P, RNU6-1026P, RNU6-1034P, RNU6-1035P, RNU6-1037P, RNU6-1039P, RNU6-1040P, RNU6-1042P,
RNU6-1047P, RNU6-1050P, RNU6-1053P, RNU6-1055P, RNU6-105P, RNU6-1060P, RNU6-1064P, RNU6-1069P, RNU6-1073P, RNU6-1074P, RNU6-1075P, RNU6-107P, RNU6-1080P, RNU6-1081P, RNU6-1086P, RNU6-1094P, RNU6-1096P, RNU6-10P, RNU6-1103P, RNU6-1106P, RNU6-1107P, RNU6-1109P, RNU6-1110P, RNU6-1112P, RNU6-1113P,
RNU6-1115P, RNU6-1116P, RNU6-1117P, RNU6-1119P, RNU6-111P, RNU6-1120P, RNU6-1121P, RNU6-1127P, RNU6-1128P, RNU6-1129P, RNU6-1131P, RNU6-1135P, RNU6-1137P, RNU6-113P, RNU6-1144P, RNU6-1148P, RNU6-1152P, RNU6-1154P, RNU6-1158P, RNU6-1159P, RNU6-115P, RNU6-1160P, RNU6-1161P, RNU6-1165P, RNU6-1170P,
RNU6-1172P, RNU6-1176P, RNU6-1177P, RNU6-1179P, RNU6-117P, RNU6-1181P, RNU6-1184P, RNU6-1186P, RNU6-1187P, RNU6-1189P, RNU6-118P, RNU6-1191P, RNU6-1195P, RNU6-1196P, RNU6-1198P, RNU6-119P, RNU6-1203P, RNU6-1204P, RNU6-1208P, RNU6-1209P, RNU6-1211P, RNU6-1213P, RNU6-1215P, RNU6-1216P, RNU6-1220P,
RNU6-1222P, RNU6-1226P, RNU6-1230P, RNU6-1231P, RNU6-1232P, RNU6-1234P, RNU6-1236P, RNU6-1237P, RNU6-1240P, RNU6-1242P, RNU6-1244P, RNU6-1245P, RNU6-1247P, RNU6-1250P, RNU6-1251P, RNU6-1258P, RNU6-125P, RNU6-1260P, RNU6-1262P, RNU6-1263P, RNU6-1264P, RNU6-1265P, RNU6-126P, RNU6-1270P, RNU6-1271P,
RNU6-1272P, RNU6-1276P, RNU6-1278P, RNU6-1281P, RNU6-1282P, RNU6-1284P, RNU6-1285P, RNU6-1288P, RNU6-1291P, RNU6-1292P, RNU6-1294P, RNU6-1296P, RNU6-1298P, RNU6-1299P, RNU6-129P, RNU6-12P, RNU6-1301P, RNU6-1307P, RNU6-1308P, RNU6-1309P, RNU6-1315P, RNU6-1317P, RNU6-1318P, RNU6-1324P, RNU6-1325P,
RNU6-1326P, RNU6-1327P, RNU6-1329P, RNU6-1330P, RNU6-133P, RNU6-135P, RNU6-137P, RNU6-143P, RNU6-144P, RNU6-145P, RNU6-147P, RNU6-150P, RNU6-151P, RNU6-153P, RNU6-159P, RNU6-163P, RNU6-165P, RNU6-169P, RNU6-179P, RNU6-185P, RNU6-188P, RNU6-190P, RNU6-193P, RNU6-194P, RNU6-197P,
RNU6-198P, RNU6-2, RNU6-202P, RNU6-203P, RNU6-207P, RNU6-208P, RNU6-209P, RNU6-20P, RNU6-210P, RNU6-211P, RNU6-213P, RNU6-214P, RNU6-217P, RNU6-218P, RNU6-21P, RNU6-220P, RNU6-222P, RNU6-223P, RNU6-224P, RNU6-225P, RNU6-227P, RNU6-229P, RNU6-22P, RNU6-230P, RNU6-232P,
RNU6-237P, RNU6-246P, RNU6-250P, RNU6-251P, RNU6-254P, RNU6-256P, RNU6-258P, RNU6-259P, RNU6-261P, RNU6-263P, RNU6-264P, RNU6-266P, RNU6-268P, RNU6-269P, RNU6-273P, RNU6-277P, RNU6-280P, RNU6-283P, RNU6-287P, RNU6-288P, RNU6-294P, RNU6-295P, RNU6-296P, RNU6-299P, RNU6-301P,
RNU6-304P, RNU6-308P, RNU6-310P, RNU6-313P, RNU6-315P, RNU6-316P, RNU6-317P, RNU6-320P, RNU6-323P, RNU6-331P, RNU6-334P, RNU6-336P, RNU6-342P, RNU6-344P, RNU6-346P, RNU6-347P, RNU6-348P, RNU6-349P, RNU6-352P, RNU6-360P, RNU6-363P, RNU6-364P, RNU6-365P, RNU6-369P, RNU6-373P,
RNU6-374P, RNU6-378P, RNU6-379P, RNU6-380P, RNU6-381P, RNU6-382P, RNU6-384P, RNU6-386P, RNU6-387P, RNU6-38P, RNU6-392P, RNU6-394P, RNU6-395P, RNU6-397P, RNU6-398P, RNU6-39P, RNU6-400P, RNU6-401P, RNU6-402P, RNU6-407P, RNU6-408P, RNU6-40P, RNU6-411P, RNU6-412P, RNU6-413P,
RNU6-414P, RNU6-415P, RNU6-41P, RNU6-422P, RNU6-426P, RNU6-42P, RNU6-430P, RNU6-431P, RNU6-432P, RNU6-433P, RNU6-435P, RNU6-436P, RNU6-438P, RNU6-439P, RNU6-43P, RNU6-440P, RNU6-441P, RNU6-442P, RNU6-450P, RNU6-451P, RNU6-456P, RNU6-457P, RNU6-460P, RNU6-462P, RNU6-464P,
RNU6-465P, RNU6-466P, RNU6-469P, RNU6-474P, RNU6-475P, RNU6-479P, RNU6-480P, RNU6-481P, RNU6-482P, RNU6-483P, RNU6-485P, RNU6-486P, RNU6-48P, RNU6-491P, RNU6-492P, RNU6-493P, RNU6-49P, RNU6-500P, RNU6-505P, RNU6-506P, RNU6-508P, RNU6-517P, RNU6-518P, RNU6-523P, RNU6-524P,
RNU6-525P, RNU6-529P, RNU6-530P, RNU6-531P, RNU6-533P, RNU6-539P, RNU6-541P, RNU6-542P, RNU6-544P, RNU6-546P, RNU6-547P, RNU6-550P, RNU6-552P, RNU6-554P, RNU6-560P, RNU6-561P, RNU6-563P, RNU6-564P, RNU6-566P, RNU6-567P, RNU6-56P, RNU6-573P, RNU6-576P, RNU6-577P, RNU6-578P,
RNU6-579P, RNU6-57P, RNU6-581P, RNU6-582P, RNU6-584P, RNU6-586P, RNU6-587P, RNU6-588P, RNU6-589P, RNU6-58P, RNU6-590P, RNU6-591P, RNU6-598P, RNU6-599P, RNU6-603P, RNU6-606P, RNU6-607P, RNU6-609P, RNU6-60P, RNU6-611P, RNU6-613P, RNU6-615P, RNU6-616P, RNU6-619P, RNU6-620P,
RNU6-621P, RNU6-628P, RNU6-634P, RNU6-636P, RNU6-637P, RNU6-638P, RNU6-639P, RNU6-63P, RNU6-643P, RNU6-645P, RNU6-651P, RNU6-652P, RNU6-653P, RNU6-654P, RNU6-657P, RNU6-658P, RNU6-663P, RNU6-66P, RNU6-677P, RNU6-679P, RNU6-67P, RNU6-681P, RNU6-682P, RNU6-685P, RNU6-690P,
RNU6-692P, RNU6-697P, RNU6-698P, RNU6-7, RNU6-700P, RNU6-702P, RNU6-704P, RNU6-707P, RNU6-709P, RNU6-710P, RNU6-715P, RNU6-716P, RNU6-718P, RNU6-720P, RNU6-723P, RNU6-726P, RNU6-727P, RNU6-729P, RNU6-730P, RNU6-732P, RNU6-739P, RNU6-73P, RNU6-741P, RNU6-742P, RNU6-750P,
RNU6-752P, RNU6-755P, RNU6-757P, RNU6-759P, RNU6-760P, RNU6-762P, RNU6-763P, RNU6-766P, RNU6-768P, RNU6-769P, RNU6-772P, RNU6-775P, RNU6-77P, RNU6-780P, RNU6-782P, RNU6-784P, RNU6-789P, RNU6-793P, RNU6-794P, RNU6-795P, RNU6-796P, RNU6-797P, RNU6-798P, RNU6-799P, RNU6-8,
RNU6-800P, RNU6-804P, RNU6-805P, RNU6-806P, RNU6-808P, RNU6-809P, RNU6-810P, RNU6-811P, RNU6-813P, RNU6-821P, RNU6-824P, RNU6-826P, RNU6-82P, RNU6-831P, RNU6-833P, RNU6-834P, RNU6-836P, RNU6-841P, RNU6-855P, RNU6-858P, RNU6-859P, RNU6-85P, RNU6-861P, RNU6-862P, RNU6-863P,
RNU6-865P, RNU6-866P, RNU6-871P, RNU6-874P, RNU6-876P, RNU6-879P, RNU6-880P, RNU6-882P, RNU6-883P, RNU6-884P, RNU6-885P, RNU6-886P, RNU6-88P, RNU6-893P, RNU6-899P, RNU6-89P, RNU6-9, RNU6-901P, RNU6-902P, RNU6-906P, RNU6-907P, RNU6-909P, RNU6-90P, RNU6-910P, RNU6-911P,
RNU6-912P, RNU6-913P, RNU6-914P, RNU6-915P, RNU6-917P, RNU6-919P, RNU6-920P, RNU6-921P, RNU6-922P, RNU6-923P, RNU6-925P, RNU6-927P, RNU6-929P, RNU6-92P, RNU6-930P, RNU6-931P, RNU6-932P, RNU6-933P, RNU6-935P, RNU6-936P, RNU6-938P, RNU6-939P, RNU6-944P, RNU6-946P, RNU6-947P,
RNU6-948P, RNU6-950P, RNU6-951P, RNU6-953P, RNU6-956P, RNU6-967P, RNU6-968P, RNU6-970P, RNU6-972P, RNU6-974P, RNU6-976P, RNU6-979P, RNU6-983P, RNU6-984P, RNU6-985P, RNU6-986P, RNU6-990P, RNU6-992P, RNU6-993P, RNU6-995P, RNU6-999P, RNU6-99P, RNU6ATAC, RNU6ATAC11P, RNU6ATAC12P,
RNU6ATAC14P, RNU6ATAC15P, RNU6ATAC21P, RNU6ATAC24P, RNU6ATAC26P, RNU6ATAC29P, RNU6ATAC2P, RNU6ATAC32P, RNU6ATAC34P, RNU6ATAC37P, RNU6ATAC38P, RNU6ATAC39P, RNU6ATAC40P, RNU6ATAC42P, RNU6ATAC4P, RNU6ATAC5P, RNU6ATAC6P, RNU6ATAC9P, RNU7-1, RNU7-104P, RNU7-10P, RNU7-111P, RNU7-119P, RNU7-121P, RNU7-123P,
RNU7-124P, RNU7-125P, RNU7-126P, RNU7-133P, RNU7-134P, RNU7-140P, RNU7-143P, RNU7-148P, RNU7-14P, RNU7-151P, RNU7-155P, RNU7-156P, RNU7-167P, RNU7-172P, RNU7-174P, RNU7-175P, RNU7-176P, RNU7-180P, RNU7-183P, RNU7-185P, RNU7-187P, RNU7-18P, RNU7-192P, RNU7-193P, RNU7-195P
